Organism: Drosophila melanogaster
Source: Gene Ontology annotations
Aspect: cellular component
Evidence codes: IDA direct assay

Genes annotated directly (3):
- Patronin (patronin): located in, IDA PMID:27404359
- shot (short stop): located in, IDA PMID:27404359
- Rab35 (Rab35): located in, IDA PMID:28883443

GO term: anterior cell cortex
The region that lies just beneath the plasma membrane in the part of a cell that is closest to the anterior as defined by the developing, or existing, anterior/posterior axis.
Identifier: GO:0061802
Parent terms: is a cell cortex region
